Sphingolipidoses
Homo sapiens, DisGeNET, all sources

UMLS: C0037899
Class: Disease or Syndrome

Score below 0.1, mostly text-mined (17):
PSAP SMPD1 SGPL1 NR0B1 ARSA ATP2A3 CDKN1C CYP11A1 NR5A1 GLB1 HSPA4 NPC1 POLE STAR BECN1 OGA SAMD9
